Organism: Canis lupus familiaris
Source: Gene Ontology annotations
Aspect: biological process
Evidence codes: IEA electronic annotation; ISS sequence or structural similarity

Genes annotated directly (1):
- CDC42 (cell division cycle 42): involved in, ISS

Genes annotated directly: involved in, IEA (4):
ECT2, RACGAP1, NEK2, SPAG5

Further genes annotated to more specific terms (2):
- CDK1 (cyclin dependent kinase 1)
- RCC2 (regulator of chromosome condensation 2)

GO term: regulation of attachment of spindle microtubules to kinetochore
Any process that modulates the frequency, rate or extent of the attachment of spindle microtubules to the kinetochore.
Identifier: GO:0051988
Synonyms: regulation of kinetochore-microtubule attachment
Parent terms: is a regulation of cell cycle process
Regulates: regulates attachment of spindle microtubules to kinetochore
Child terms with annotated genes: positive regulation of attachment of spindle microtubules to kinetochore (1); regulation of attachment of mitotic spindle microtubules to kinetochore (1)
